Abnormal Spleen Germinal Center Morphology MP:0002359
Mus musculus, Enrichr library MGI Mammalian Phenotype Level 4 2024

Set type: genes associated with a phenotype
Resource: http://www.informatics.jax.org/

Genes (27):
Abl1, B3gnt5, Bcl6, C3, C4a, Cyp19a1, Def6, Cr2, Diaph1, Fcamr, Icosl, Ighm, Il21, Ltb, Mefv, Mitf, Ncf2, Nfatc2, Pi16, Polb, S1pr2, Slc7a7, Spib, Tnfrsf1a, Tnip1,
Tradd, Trip10
